Transcription factor: DR1 (down-regulator of transcription 1)
Species: Homo sapiens
Database: ChEA3 tissue library, osteoblast
Content: genes co-expressed with the factor in samples of this tissue

Co-expressed genes (300):
BDP1, TRIM24, UBE2J1, TWF1, CEP83, GUF1, TMEM65, CDC42SE2, PRKAR2A, LRRC40, WDR89, GMFB, RIOX2, CCDC112, ZNF644, USP16, CRK, MAK16, STYX, SLC25A32, PHAX, NLN, CUL5, ZNF639, TARS1,
EXOC5, SMIM15, LRRC58, AGPS, UPF2, ZNF480, THAP5, APOOL, PPIP5K2, MRPL19, DCAF13, APC, LARP1B, RTCA, CDKL5, UBE2Q2, CARNMT1, ARMC1, SLAIN2, MTIF2, RBM3, PIP4K2A, MAP1B, PPIL4, ORC5,
NBN, COX20, SRBD1, BEND3, THUMPD1, GNAI3, PIGM, POLR1F, TLK2, RIF1, ENAH, ACBD3, TYW3, SLC25A46, SETD3, CSNK1G3, AMD1, PBRM1, PTP4A2, SRFBP1, ARL5A, GTPBP10, TSEN15, CCDC91, UEVLD,
SMC6, CCDC6, LRRCC1, PANK3, DOP1B, ZBTB35, KIAA0586, FBXO45, ZNF518B, RRP15, SLC36A4, STAG1, QSER1, PHF20L1, SNX4, PHF14, SEC23A, SEZ6L, SLK, MPHOSPH10, DIS3, ACER3, RPF2, DLAT, FAM220A,
ZNF252P, PURB, MTMR9, IER3IP1, RSPRY1, ZBTB24, JAK2, CEP120, CREB1, ZC3H15, OSBPL6, AP1AR, TPM4, SNAI2, PRPF18, DNAJC24, C21orf91, ARHGAP42, TENT4B, CDR1, DUS4L, KATNBL1, TSPAN18, EIF4E, BZW1P2,
MAPK6, ZNF770, TIPRL, ZNF507, GNPNAT1, TET2, RBM7, SLC30A9, UFM1, BAZ1A, NANP, GPATCH11, KPNA4, CRLS1, COPS2, PUS7, NAPG, ZCCHC7, CALM1, EPC2, YME1L1, RAP1B, CMPK1, SHLD2, EIF3A,
CNTLN, NRAS, PUM3, SANBR, NIN, GOLGA4, CPSF2, PPFIA2, IBTK, BTBD1, CHSY3, MINAR1, CCDC88A, KIF5B, SEH1L, NAA15, NAA50, AP3S1, PDS5B, OPA1, BACH2, ZBTB8A, MTMR2, HSPA8P4, AGTPBP1,
ZNF93, GSPT1, KRABD5, SOAT1, ZNF569, WAPL, ZNF271P, CEBPG, PANK1, FAM133B, BCLAF1, NUDT11, CEP41, ZBTB2, NMD3, SGTB, RO60, GTF2H3, TRNT1, AZIN1, CHML, CDK2AP1, ACTR3, RP11-343C2.9, GNB4,
KCTD15, RIOK1, CDC73, AFG1L, URI1, HBS1L, PUS7L, RAB10, C2orf69, PAWR, UCHL5, OSTF1, AP3B1, MBNL1, TCEAL8, KLHL2, PUS3, SLC25A24, KITLG, ARL5B, IFT88, ZNF100, WNK3, MTHFD2, TNPO3,
HOOK3, KLF12, RBM27, ZFR, BBOF1, CCNJ, MAGI3, UFL1, SRPK2, CDYL2, CAMSAP1, MIOS, KIF1B, FERMT2, THAP12, CCNY, CCDC43, GPR180, LSM14A, RDX, NAA25, KPNA3, KRCC1, PDS5A, GRPEL2,
IREB2, APPL1, TMED2, ZNF92, HOMER1, LINC02693, LIN54, COL5A3, UFSP2, AGO2, GOLT1B, MSH3, ZC2HC1A, STK39, RNASEH1, ERG, NIFK, CAMK2D, ALKBH8, ZNF28, MTPAP, UGDH, SCFD1, USP47, RP11-174O3.3,
ARPC5, BAZ1B, CHD1, RSU1, FABP5P7, EDA, UBLCP1, HNRNPR, OTUD7A, RAB2A, TMTC3, ZNF564, CDIN1, PIBF1, GOLGA5, DDI2, POPDC1, RABEP1, BTBD7, EPRS1, STK17A, EIF2S2, ZEB2, PI4K2B, GNA13
